# Dendrite

Organism: Homo sapiens
Source: Enrichr library Jensen COMPARTMENTS
Set type: proteins located in a subcellular compartment
Resource: http://compartments.jensenlab.org/

Genes (457):
CCR2, DPYSL5, ZWINT, CAPRIN1, CCK, NLGN1, SHANK2, KCND3, P2RX3, GRID2IP, RUFY3, OR11H4, EPHB2, CNGA3, FBXO2, HTR2C, CTNND1, CLU, STRN, HTR7, SRGAP2, GNB3, CANX, TP63, CPLX2,
OR10J5, CHRM1, UCN, UHMK1, KCNIP1, BGLAP, KCNC3, KCNE3, AVP, MT3, ARHGAP44, GLRX2, MT-ND1, GRIA1, OR10H3, DRP2, NCDN, ADCY10, ADCY9, WLS, RGS10, STAT1, DLG4, LRRC4, HCN1,
NRGN, RGS12, COMT, HCN3, LRIT3, CPLX1, FUS, AMFR, NUMA1, ANK3, PPP1R9A, LMTK3, SLC4A10, GNAQ, SACS, GLRA1, BMPR1B, CDK5, GNRH1, MYO1D, NRG1, FGF13, GRK4, BPTF, PTCH1,
DRD2, GRIN1, SEZ6, SNX14, KLHL20, PPARGC1A, NLGN4X, IL1RAPL1, CNIH3, ARRB2, CRIPT, MYH10, FMR1, MAF1, DENND1A, BRINP3, TAOK2, PCDH8, KCNB2, KCND1, NPFF, CHRNA3, HTR6, DNM3, HDAC6,
OR10H2, APP, PURA, MAGEE1, PNOC, GIPC1, SAMD4A, ARFGEF2, KIRREL3, SLC17A8, GRIA4, ATXN10, HTR1B, NEURL1, MAPT, SLC1A4, IFT57, ITGB1, GSK3B, NTSR1, IGF2BP1, A8K854, MAX, LRRK2, GABRB1,
P2RX4, RAB17, STRN3, GABRA5, CTTN, WFS1, OSBP2, GPER1, TRPC5, EPHB1, LZTS1, TPGS1, IGSF9B, SYNDIG1, MYL7, ARF4, SYT11, EPHA4, GLRB, NCF1, CHRM3, PALMD, SGCE, HTR1E, CNTNAP4,
ARHGAP32, HNRNPR, SRSF10, PRKAR2B, EPHA5, OPRM1, ACAD9, HTR5A, MAP1B, KCNC1, FRMPD4, CHL1, BNIP3, SYT4, HTT, CNTNAP2, NSF, APBB1, INPP5J, FXR1, C4A, GABBR1, RAP1GAP, NCS1, OR6T1,
CALB1, LAMP5, C4B, THY1, DBNL, RPLP0, PI4K2A, KCNJ2, RAB5A, RGS8, RARA, LRP4, AZIN2, CPT1C, IL6ST, SORT1, CPEB1, MME, MTOR, ELFN1, BSN, CAMK2N1, RPS6, BRINP2, TTLL7,
KPNA5, ATP1A2, TUBB3, TRAPPC4, ANKS1B, CHRM2, ADA, BMPR1A, SLC12A5, ZDHHC5, PSEN1, AQP11, SEPTIN11, GCHFR, RAB27A, GPHN, RGS14, MAPK1, HOMER2, DNER, SRI, PLXDC1, PAK1, SLC8A3, GNB1,
STRN4, BRINP1, KCNH1, RACK1, AMIGO1, GNAI2, ARC, KCNIP3, PALM, COBL, ACTN2, GRID2, SLC5A7, GLRA3, SLC9A6, TXN2, KCNA1, MLPH, KCND2, P2RY1, CPNE6, OR10H5, BECN1, CACNA1A, LPAR1,
PSD2, YKT6, LAMA2, MAPK8IP3, SEMA3A, ITPKA, MAPK8IP1, PPP5C, OR5T3, APOE, TRIM9, RAB8A, DGKI, MINK1, BAIAP2, SHARPIN, ARHGEF15, ERO1A, SHPK, LRP8, CNN3, KLHL17, SUMO1, RELN, NR1D1,
RIN1, KNDC1, CIB1, NSMF, PTPRK, GNAS, CDKL5, SLC8A2, STX3, MPDZ, HPCA, KCNB1, CYBA, CRHBP, RCVRN, ZFYVE27, SIPA1L1, ILK, GRM3, EPHB3, LRFN3, APOD, PDYN, CNR2, PTEN,
GLRX3, CRYAB, CTNND2, LYNX1, SYN1, BRD1, CYBB, KCNN2, PPT1, ANXA3, RBM8A, RET, EPHA7, ELOVL5, TENM2, SYNGAP1, ARHGEF2, ACVRL1, SKOR1, DAB2IP, OPA1, GPM6A, DBN1, AKAP9, GLRX5,
MAP2K4, AGO2, OPRK1, HTR2A, PCSK2, CACNA1B, HTR2B, ELK1, ARRB1, PRSS12, GRM6, FZD3, ADCY2, HTR1A, PPP1CA, BMPR2, GNAZ, PTPRO, CRTC1, CDK5R1, MCRS1, OPHN1, ATXN1L, TIAM1, ADORA1,
MAP1S, IFT52, DPYSL2, KCNA2, ALCAM, MAGI2, CNIH2, PLK3, CCN3, NF1, SHANK1, SOD1, SYNPO, CPEB3, PPP1CC, IFNGR1, CHRNA4, ASAP1, PENK, FEZ1, NOS1, CTTNBP2, GNG3, INPP5F, HIP1R,
SHANK3, KIRREL1, EIF4A3, RPL28, PLCB4, GRM1, DTNBP1, HCFC1, DLG3, DVL1, KCNC2, ZMYND8, FLNA, LRP1, GNG13, STX4, UBXN1, RBM3, IGSF9, SPG11, KCNJ14, URI1, GRM7, KIF21B, JPH4,
GRIP1, FARP1, SLC32A1, NTRK1, SLC38A2, OR10H4, OR5T2, GRM2, SRCIN1, TMEM185A, GRIK5, PLK2, TRPM5, CPEB4, ATP1A3, LSM1, SLC8A1, OR10H1, ALS2, SNAP47, GABRA2, KCNK1, RPTOR, HTR1F, TANC1,
IFT20, TRIM3, PRKCG, PIAS3, ADCY4, DICER1, KCNAB1, SARM1, RANGAP1, GABARAPL1, NGDN, HTR1D, PREX1, GRIK2, ASIC2, STAU1, GOPC, MTMR2, ABITRAM, TH, GNAO1, NPTN, LAMP1, TRPV1, GRIK3,
ADNP, KLHL1, CAPN2, GLRA4, ATCAY, PTK2B, KPNA1
